# gmnn

Organism: Homo sapiens
Source: Harmonizome dataset GeneRIF Biological Term Annotations
Set type: biological term
Association: gene-biological term associations from literature-supported statements describing functions of genes
Measurement: association by literature curation

geminin, DNA replication inhibitor. This gene encodes a protein that plays a critical role in cell cycle regulation. The encoded protein inhibits DNA replication by binding to DNA replication factor Cdt1, preventing the incorporation of minichromosome maintenance proteins into the pre-replication complex. The encoded protein is expressed during the S and G2 phases of the cell cycle and is degraded by the anaphase-promoting complex during the metaphase-anaphase transition. Increased expression of this gene may play a role in several malignancies including colon, rectal and breast cancer. Alternatively spliced transcript variants have been observed for this gene, and two pseudogenes of this gene are located on the short arm of chromosome 16. [provided by RefSeq, Oct 2011] (NCBI Entrez Gene Database, 51053)

Genes (4):
CDT1 CDK13 CENPF GMNN
